GO Biological Process 2018
Organism: Drosophila melanogaster
Source: FlyEnrichr
Each entry lists genes annotated to a Gene Ontology biological process.

action potential (GO:0001508): Shab, Sh, sesB, para, NaCP60E, Ca-alpha1T
mitochondrial respiratory chain complex II assembly (GO:0034553): CG15283, Sdhaf3, CG14757, Sirup, CG12895
cellular response to reactive oxygen species (GO:0034614): Sirup, bsk, p38a, CG7970, rl, p38b
fat body development (GO:0007503): srp, SPARC, Mmp1, Mmp2, Six4, Torsin, svp
metaphase/anaphase transition of mitotic cell cycle (GO:0007091): shtd, cv-c, Slik, tws, cana, sub
terminal cell fate specification, open tracheal system (GO:0035154): bs, Smn, pnt, btl, seq
removal of superoxide radicals (GO:0019430): Ccs, Sodq, Sod3, Sod2, Sod1
sphingolipid catabolic process (GO:0030149): CG1486, CDase, CG15533, CG15534, bwa, Sply
signal peptide processing (GO:0006465): Spp, Spase12, Spase22-23, Spase25, SppL, twr
filtration diaphragm assembly (GO:0036058): kirre, sns, Src64B, Klf15, pyd
establishment of endothelial barrier (GO:0061028): Galphao, pasi1, pasi2, Galphai, bark, Tsp2A, Ssk, loco
transcriptional open complex formation at RNA polymerase II promoter (GO:0001113): Ssl1, Tfb5, Tfb4, Tfb1, TfIIEalpha, mrn, Xpd, hay
negative regulation of stem cell differentiation (GO:2000737): Stat92E, aos, C1GalTA, nito, Kdm5, enok, goe
negative regulation of sequence-specific DNA binding transcription factor activity (GO:0043433): Su(fu), cos, ush, Charon, melt, tup
chromatin silencing at telomere (GO:0006348): CG14282, Su(var)3-9, Dpy-30L2, CG33060, Dpy-30L1, gpp, tefu
mitochondrial RNA processing (GO:0000963): rswl, PNPase, scu, Suv3, mldr
female germ-line sex determination (GO:0019099): ovo, Sxl, fl(2)d, snf, otu
female somatic sex determination (GO:0019101): tra, her, Sxl, tra2, dsx, ix
7-methylguanosine RNA capping (GO:0009452): Rnmt, Cmtr1, Tgs1, CG13197, aft, mRNA-cap
delamination (GO:0060232): aop, Timp, disco-r, pygo, aos, arm
DNA topological change (GO:0006265): scf, pho, Top2, Top3beta, Top1, Top3alpha
negative regulation of proteasomal protein catabolic process (GO:1901799): crb, Usp47, mTor, CSN5, CSN4
trehalose metabolic process (GO:0005991): crc, Treh, CG5177, CG16965, Tps1, CG5171
transcription initiation from RNA polymerase III promoter (GO:0006384): Tbp, Trf, CG7099, Bdp1, Trf2, Polr3I
nuclear polyadenylation-dependent ncRNA catabolic process (GO:0071046): Rrp40, Trf4-1, Rrp4, Rrp42, Rrp45, Trf4-2
positive regulation of phosphorylation of RNA polymerase II C-terminal domain (GO:1901409): CycC, koko, CycT, CG16903, CycH, Trl, CycK
mitochondrial respiratory chain complex III assembly (GO:0034551): UQCR-14, bsf, ox, UQCR-14L, Ttc19
positive chemotaxis (GO:0050918): NetB, Con, Sema2b, Ten-m, TyrRS, Fas3, bnl, Ten-a
positive regulation of muscle organ development (GO:0048636): dpp, cv, abd-A, gbb, Ubx, tkv
negative regulation of defense response to bacterium (GO:1900425): TM9SF2, puf, casp, pirk, Usp2, PGRP-LB, TM9SF4, scny
aminergic neurotransmitter loading into synaptic vesicle (GO:0015842): prt, st, Vmat, bw, w
regulation of SNARE complex assembly (GO:0035542): Vps16A, car, Vps16B, dor, lt, Vps33B, Vps11, Vps39
epidermal cell differentiation (GO:0009913): f, ovo, sha, sn, m, WASp
vesicle budding from membrane (GO:0006900): ATP8A, Fmr1, CG4301, sau, Vps24, CG9981, WASp
replication fork protection (GO:0048478): CG10336, Brca2, WRNexo, tim, Marcal1, timeout
regulation of histone H3-K4 methylation (GO:0051569): CG9899, ash2, yki, Ncoa6, Ctr9, Yeti, Rtf1
regulation of cytoplasmic translation (GO:2000765): mle, orb2, Zfrp8, orb, lark
cellular zinc ion homeostasis (GO:0006882): Catsup, ZnT35C, Zip71B, ZnT33D, ZnT63C, Zip99C, foi
motile cilium assembly (GO:0044458): hmw, CG15208, Rsph9, Zmynd10, CG14995, tilB
oenocyte development (GO:0007438): exd, abd-A, rho, ato, spi, salm, how, crn
